# NONHSAG017162

Organism: Homo sapiens
Source: miEAA, NPInter precursor

microRNAs (2):
- hsa-mir-194-2
- hsa-mir-191
